er-associated ubiquitin-dependent protein catabolic process
Homo sapiens, Harmonizome dataset GO Biological Process Annotations 2015

The chemical reactions and pathways resulting in the breakdown of proteins transported from the endoplasmic reticulum and targeted to cytoplasmic proteasomes for degradation. This process acts on misfolded proteins as well as in the regulated degradation of correctly folded proteins. (Gene Ontology, GO_0030433)

Link: http://amigo.geneontology.org/amigo/term/GO:0030433
Set type: biological process

Genes (41):
AMFR, DERL1, DERL2, DERL3, DNAJB9, DNAJC10, ECPAS, EDEM1, ERLIN1, ERLIN2, FBXO2, FBXO6, FOXRED2, HSP90B1, HSPA5, JKAMP, MAN1B1, NPLOC4, OS9, RHBDD1, RNF103, RNF121, RNF175, RNF5, SDF2L1,
SEC61B, SEL1L, SELENOS, STT3B, SYVN1, TMEM67, TOR1A, TRIM13, UBE2G2, UBE2J1, UBE2J2, UBXN8, USP19, VCP, WFS1, YOD1
